Disease: diabetes mellitus, permanent neonatal 3
Species: Homo sapiens
Database: GenCC gene-disease validity submissions
Identifier: MONDO:0030088

Genes (1):
- ABCC8 (ATP binding cassette subfamily C member 8): definitive (semidominant, Ambry Genetics); strong (autosomal dominant, Genomics England PanelApp); strong (autosomal recessive, Genomics England PanelApp); strong (autosomal recessive, Labcorp Genetics (formerly Invitae)) PMID:14715863 PMID:17668386
